Organism: Homo sapiens
Source: Harmonizome dataset DisGeNET Gene-Disease Associations
Set type: disease
Association: gene-disease associations curated from genetic association studies
Measurement: genetic association by data aggregation from genome-wide association and other genetic association studies

Genes (24):
- BGLAP (bone gamma-carboxyglutamate protein)
- COL14A1 (collagen type XIV alpha 1 chain)
- COL1A2 (collagen type I alpha 2 chain)
- DLX1 (distal-less homeobox 1)
- DLX2 (distal-less homeobox 2)
- ESR1 (estrogen receptor 1)
- ESR2 (estrogen receptor 2)
- ESRRB (estrogen related receptor beta)
- GPR18 (G protein-coupled receptor 18)
- GSTK1 (glutathione S-transferase kappa 1)
- HPGDS (hematopoietic prostaglandin D synthase)
- MIER1 (MIER1 transcriptional regulator)
- MMP13 (matrix metallopeptidase 13)
- MMP2 (matrix metallopeptidase 2)
- MMP20 (matrix metallopeptidase 20)
- MMP25 (matrix metallopeptidase 25)
- MMP9 (matrix metallopeptidase 9)
- ODAM (odontogenic, ameloblast associated)
- PTH (parathyroid hormone)
- SLCO6A1 (solute carrier organic anion transporter family member 6A1)
- TFIP11 (tuftelin interacting protein 11)
- TIMP1 (TIMP metallopeptidase inhibitor 1)
- TIMP2 (TIMP metallopeptidase inhibitor 2)
- TUFT1 (tuftelin 1)

Gene set: Dental Fluorosis
Link: https://www.disgenet.org/browser/0/1/0/C3665629
